# increased bone mineral density

Organism: Mus musculus
Source: Mouse Genome Informatics, Mammalian Phenotype annotations of single-gene genotypes

increase in the quatitative measurment value of mineral content of bone; BMD is used as an indicator of bone strength used as a measure of structural strength and screen for osteoporosis; bone mineral density is the ratio of bone mineral content to bone size

Genes whose perturbation gives this phenotype (188):
- A430005L14Rik: A430005L14Rik<tm1a(KOMP)Wtsi>/A430005L14Rik<tm1a(KOMP)Wtsi>
- Acbd5: Acbd5<tm1b(EUCOMM)Wtsi>/Acbd5<tm1b(EUCOMM)Wtsi>
- Acmsd: Acmsd<tm1b(EUCOMM)Hmgu>/Acmsd<tm1b(EUCOMM)Hmgu>
- Acp5 (acid phosphatase 5, tartrate resistant): Acp5<tm1Ahdm>/Acp5<tm1Ahdm> PMID:8898228; Acp5<tm1Ahdm>/Acp5<+> PMID:8898228
- Adipoq: Adipoq<tm1Ish>/Adipoq<tm1Ish> PMID:23684624
- Adpgk: Adpgk<tm2a(EUCOMM)Wtsi>/Adpgk<tm2a(EUCOMM)Wtsi>
- Adprs (ADP-ribosylserine hydrolase): Adprs<em1(IMPC)Wtsi>/Adprs<em1(IMPC)Wtsi>
- Ahsg: Ahsg<tm1.1(KOMP)Vlcg>/Ahsg<tm1.1(KOMP)Vlcg>
- Alox5: Alox5<tm1Fun>/Alox5<tm1Fun> PMID:16200066
- Amer1: Amer1<tm1.2Nbar>/Amer1<+> PMID:21571217
- Ank: Ank<tm1.1Ejr>/Ank<tm1.1Ejr> PMID:19257826
- Anks1: Anks1<tm1b(KOMP)Wtsi>/Anks1<tm1b(KOMP)Wtsi>
- Ano5: Ano5<em1Huyi>/Ano5<em1Huyi> PMID:30712070; Ano5<em2Huyi>/Ano5<em2Huyi> PMID:34841576
- Anxa1: Anxa1<tm1Rjf>/Anxa1<tm1Rjf> PMID:17405164
- Ap4e1: Ap4e1<tm1a(KOMP)Wtsi>/Ap4e1<tm1a(KOMP)Wtsi>
- Arid4b: Arid4b<tm1b(EUCOMM)Wtsi>/Arid4b<+>
- Arrdc2: Arrdc2<tm1b(EUCOMM)Wtsi>/Arrdc2<+>
- Arsb (arylsulfatase B): Arsb<m1J>/Arsb<m1J>
- Arsj (arylsulfatase J): Arsj<em1(IMPC)J>/Arsj<em1(IMPC)J>
- Atf7: Atf7<tm2b(EUCOMM)Hmgu>/Atf7<tm2b(EUCOMM)Hmgu>
- B3galt2 (UDP-Gal:betaGlcNAc beta 1,3-galactosyltransferase, polypeptide 2): B3galt2<tm1.1(KOMP)Vlcg>/B3galt2<+>
- Babam2: Babam2<tm1a(EUCOMM)Wtsi>/Babam2<tm1a(EUCOMM)Wtsi>
- Bach1: Bach1<tm1.1(KOMP)Vlcg>/Bach1<+>
- C8a: C8a<tm1b(EUCOMM)Hmgu>/C8a<tm1b(EUCOMM)Hmgu>
- Calca: Calca<tm1Rfg>/Calca<tm1Rfg> PMID:12488435
- Calcoco1: Calcoco1<em1(IMPC)H>/Calcoco1<em1(IMPC)H>
- Calcr: Calcr<tm1Dgal>/Calcr<+> PMID:14970190
- Camk4: Camk4<tm1Tch>/Camk4<tm1Tch> PMID:17128269
- Caskin2: Caskin2<tm1.1(KOMP)Vlcg>/Caskin2<tm1.1(KOMP)Vlcg>
- Cbr4: Cbr4<em1(IMPC)Bay>/Cbr4<+>
- Ccdc154: Ccdc154<ntl>/Ccdc154<ntl> PMID:20121924
- Ccdc92: Ccdc92<tm1a(KOMP)Mbp>/Ccdc92<tm1a(KOMP)Mbp>
- Cd14: Cd14<tm1Frm>/Cd14<tm1Frm> PMID:15208271
- Cd5l: Cd5l<tm1b(KOMP)Mbp>/Cd5l<tm1b(KOMP)Mbp>
- Chsy3: Chsy3<em2(IMPC)Mbp>/Chsy3<em2(IMPC)Mbp>
- Clcf1: Clcf1<tm1.1(KOMP)Vlcg>/Clcf1<+>
- Clcn7: Clcn7<tm4.1Tjj>/Clcn7<tm4.1Tjj> PMID:20430974; Clcn7<tm1.1Mjec>/Clcn7<+> PMID:24185277; Clcn7<tm1.1Mawa>/Clcn7<tm1.1Mawa> PMID:28942122; 1 more
- Clec3a: Clec3a<em1(IMPC)J>/Clec3a<em1(IMPC)J>
- Cnmd: Cnmd<tm1Ska>/Cnmd<tm1Ska> PMID:12509461
- Cnnm2: Cnnm2<tm1.1(KOMP)Vlcg>/Cnnm2<+>
- Cnr1: Cnr1<tm1Map>/Cnr1<tm1Map> PMID:15908955
- Col1a1: Col1a1<tm1(tetO-Lin28a)Gqda>/Col1a1<+> PMID:20512147
- Col1a2: Col1a2<tm1.1Mcbr>/Col1a2<+> PMID:19594296; Col1a2<tm1b(EUCOMM)Wtsi>/Col1a2<tm1b(EUCOMM)Wtsi>
- Col27a1: Col27a1<em1(IMPC)Mbp>/Col27a1<+>
- Csf1r: Csf1r<tm1Ers>/Csf1r<tm1Ers> PMID:11756160
- Ctsh: Ctsh<tm1b(KOMP)Wtsi>/Ctsh<tm1b(KOMP)Wtsi>
- Ctsk (cathepsin K): Ctsk<tm1Vuo>/Ctsk<tm1Vuo> PMID:15664014; Ctsk<tm1b(EUCOMM)Hmgu>/Ctsk<tm1b(EUCOMM)Hmgu>
- Cxxc5: Cxxc5<tm1Kych>/Cxxc5<tm1Kych> PMID:25633194
- Dcstamp: Dcstamp<tm1Suda>/Dcstamp<tm1Suda> PMID:16061724
- Ddhd1: Ddhd1<tm1a(KOMP)Wtsi>/Ddhd1<tm1a(KOMP)Wtsi>
- Defb14 (defensin beta 14): Defb14<tm1b(KOMP)Wtsi>/Defb14<tm1b(KOMP)Wtsi>
- Dlg3: Dlg3<tm1a(EUCOMM)Wtsi>/Y
- Dll1: Dll1<tm1Gos>/Dll1<+> PMID:19562077
- Dnmt3l: Dnmt3l<tm1b(EUCOMM)Hmgu>/Dnmt3l<tm1b(EUCOMM)Hmgu>
- Dock9: Dock9<em1(IMPC)J>/Dock9<em1(IMPC)J>
- Dop1b: Dop1b<tm1a(EUCOMM)Wtsi>/Dop1b<tm1a(EUCOMM)Wtsi>
- Dppa1: Dppa1<tm1a(KOMP)Wtsi>/Dppa1<tm1a(KOMP)Wtsi>
- Dscc1: Dscc1<tm1a(KOMP)Wtsi>/Dscc1<+>
- Eef1b2: Eef1b2<em1(IMPC)J>/Eef1b2<em1(IMPC)J>
- Eid2b: Eid2b<em1(IMPC)J>/Eid2b<+>
- Epg5 (ectopic P-granules 5 autophagy tethering factor): Epg5<em1(IMPC)H>/Epg5<em1(IMPC)H>
- Esr1: Esr1<tm4.2Ksk>/Esr1<tm4.2Ksk> PMID:20667977
- Etnk1: Etnk1<tm1b(EUCOMM)Wtsi>/Etnk1<tm1b(EUCOMM)Wtsi>
- F2r: F2r<tm1Ajc>/F2r<tm1Ajc> PMID:25460576
- Fahd2a: Fahd2a<tm1a(EUCOMM)Wtsi>/Fahd2a<tm1a(EUCOMM)Wtsi>
- Fam120a: Fam120a<em1(IMPC)J>/Fam120a<em1(IMPC)J>
- Far1: Far1<em1(IMPC)Wtsi>/Far1<+>
- Fbxo30: Fbxo30<tm1b(KOMP)Wtsi>/Fbxo30<+>
- Fkbp11: Fkbp11<Gt(OST298786)Lex>/Fkbp11<Gt(OST298786)Lex>
- Foxn1: Foxn1<nu>/Foxn1<nu> PMID:17202317
- Frzb: Frzb<tm1.1Fplu>/Frzb<tm1.1Fplu> PMID:18050203
- Gabrb1: Gabrb1<tm1b(KOMP)Wtsi>/Gabrb1<tm1b(KOMP)Wtsi>
- Galnt3: Galnt3<tm1Mjec>/Galnt3<tm1Mjec> PMID:19213845; Galnt3<tcal>/Galnt3<tcal> PMID:22912827
- Gda: Gda<tm1a(KOMP)Wtsi>/Gda<tm1a(KOMP)Wtsi>
- Gdap2: Gdap2<em1(IMPC)Wtsi>/Gdap2<em1(IMPC)Wtsi>
- Gdf5: Gdf5<em1(IMPC)H>/Gdf5<em1(IMPC)H>
- Ghrhr: Ghrhr<lit>/Ghrhr<lit> PMID:15388648
- Glmn: Glmn<m1Btlr>/Glmn<m1Btlr> PMID:33905568
- Gm4922: Gm4922<em1(IMPC)Tcp>/Gm4922<em1(IMPC)Tcp>
- Gpsm3: Gpsm3<tm1.1(KOMP)Wtsi>/Gpsm3<tm1.1(KOMP)Wtsi>
- Grem2: Grem2<tm1Lex>/Grem2<tm1Lex> PMID:24686385
- Gsto2 (glutathione S-transferase omega 2): Gsto2<tm2a(KOMP)Wtsi>/Gsto2<tm2a(KOMP)Wtsi>
- Hat1: Hat1<tm1.1Mrpa>/Hat1<tm1.1Mrpa> PMID:23754951
- Hcst: Hcst<tm1b(KOMP)Wtsi>/Hcst<tm1b(KOMP)Wtsi>
- Hdac6: Hdac6<tm1.1Pmt>/Hdac6<tm1.1Pmt> PMID:18180281; Hdac6<tm1.1Pmt>/Y PMID:18180281
- Hmmr: Hmmr<tm1b(EUCOMM)Hmgu>/Hmmr<tm1b(EUCOMM)Hmgu>
- Hpcal4: Hpcal4<tm1.1(KOMP)Vlcg>/Hpcal4<tm1.1(KOMP)Vlcg>
- Ids: Ids<tm1Muen>/Y PMID:17876721
- Idua: Idua<m1Btlr>/Idua<m1Btlr> PMID:33905568; Idua<em1Btlr>/Idua<m1Btlr> PMID:33905568; Idua<em1(IMPC)Hmgu>/Idua<em1(IMPC)Hmgu>
- Il20ra: Il20ra<tm1.1Misc>/Il20ra<tm1.1Misc> PMID:21844205
- Il6st: Il6st<tm1Thir>/Il6st<tm1Thir> PMID:16679075
- Jdp2 (Jun dimerization protein 2): Jdp2<tm1Aki>/Jdp2<tm1Aki> PMID:23200825
- Khdrbs1: Khdrbs1<tm1Rchd>/Khdrbs1<tm1Rchd> PMID:16362077
- Kpna4: Kpna4<em1(IMPC)J>/Kpna4<em1(IMPC)J>
- Lgals3: Lgals3<tm1Poi>/Lgals3<tm1Poi> PMID:29716523
- Lipe: Lipe<tm1b(KOMP)Wtsi>/Lipe<tm1b(KOMP)Wtsi>
- Lrp5: Lrp5<m4Btlr>/Lrp5<m4Btlr> PMID:33905568
- Lrrk1: Lrrk1<tm1.1Smo>/Lrrk1<tm1.1Smo> PMID:23526378; Lrrk1<tm1b(KOMP)Wtsi>/Lrrk1<tm1b(KOMP)Wtsi>; Lrrk1<m1Btlr>/Lrrk1<m1Btlr> PMID:33905568
- M1665Asr: M1665Asr/M1665Asr<+> PMID:18063435
- M6.9.5Djba: M6.9.5Djba/M6.9.5Djba<+> PMID:14499351
- Mast2: Mast2<tm1a(KOMP)Wtsi>/Mast2<tm1a(KOMP)Wtsi>
- Mir185: Mir185<em1Smoc>/Mir185<em1Smoc> PMID:30787286
- Mlec: Mlec<tm1a(EUCOMM)Wtsi>/Mlec<tm1a(EUCOMM)Wtsi>
- Msx3: Msx3<tm1b(EUCOMM)Wtsi>/Msx3<tm1b(EUCOMM)Wtsi>
- Mturn: Mturn<tm1.1(KOMP)Vlcg>/Mturn<tm1.1(KOMP)Vlcg>
- Mtx2: Mtx2<em1(IMPC)J>/Mtx2<+>
- Myo1c: Myo1c<tm1.1Biat>/Myo1c<tm1.1Biat> PMID:23593477
- Naa10: Naa10<tm1Jprk>/Naa10<tm1Jprk> PMID:25376646
- Nbr1: Nbr1<tm1Whca>/Nbr1<tm1Whca> PMID:20616007
- Nlgn3: Nlgn3<em1(IMPC)Rbrc>/Y
- Nos1 (nitric oxide synthase 1, neuronal): Nos1<tm1Plh>/Nos1<tm1Plh> PMID:15297441
- Nos3 (nitric oxide synthase 3, endothelial cell): Nos3<tm1Unc>/Nos3<tm1Unc> PMID:16763060
- Notum: Notum<Gt(OST172035)Lex>/Notum<Gt(OST172035)Lex> PMID:30622831; Notum<Gt(OST172035)Lex>/Notum<+> PMID:30622831
- Orc1: Orc1<tm1a(KOMP)Wtsi>/Orc1<+>
- Osbpl3: Osbpl3<tm1a(EUCOMM)Wtsi>/Osbpl3<tm1a(EUCOMM)Wtsi>
- Parvb: Parvb<tm1a(EUCOMM)Wtsi>/Parvb<tm1a(EUCOMM)Wtsi>
- Pbx3: Pbx3<tm1a(EUCOMM)Wtsi>/Pbx3<tm1a(EUCOMM)Wtsi>
- Pex3: Pex3<tm1a(EUCOMM)Wtsi>/Pex3<tm1a(EUCOMM)Wtsi>
- Phospho1: Phospho1<m1Jlm>/Phospho1<m1Jlm> PMID:20684022
- Pi16 (peptidase inhibitor 16): Pi16<em1(IMPC)Mbp>/Pi16<em1(IMPC)Mbp>
- Pitpnc1: Pitpnc1<em1(IMPC)Kmpc>/Pitpnc1<em1(IMPC)Kmpc>
- Plekhm1: Plekhm1<tm1b(EUCOMM)Hmgu>/Plekhm1<tm1b(EUCOMM)Hmgu>
- Pls3 (plastin 3 (T-isoform)): Pls3<em1Bult>/Pls3<em1Bult> PMID:37751738; Pls3<em1Bult>/Y PMID:37751738
- Pomk: Pomk<em1(IMPC)Hmgu>/Pomk<+>
- Ppp4r1: Ppp4r1<em1(IMPC)Rbrc>/Ppp4r1<em1(IMPC)Rbrc>
- Psd3: Psd3<em1(IMPC)H>/Psd3<em1(IMPC)H>
- Pth: Pth<tm1a(EUCOMM)Wtsi>/Pth<tm1a(EUCOMM)Wtsi>
- Ptpn2: Ptpn2<tm1Mtr>/Ptpn2<tm1Mtr> PMID:22590589; Ptpn2<tm2.1Ttig>/Ptpn2<tm2.1Ttig> PMID:22590589
- Pttg1ip: Pttg1ip<em1(IMPC)H>/Pttg1ip<em1(IMPC)H>
- Pyy: Pyy<tm1(cre)Hhzg>/Pyy<tm1(cre)Hhzg> PMID:22792209
- Pzp2: Pzp<tm1Lex>/Pzp<tm1Lex>
- Rabl6: Rabl6<tm1b(KOMP)Wtsi>/Rabl6<tm1b(KOMP)Wtsi>
- Rbm22: Rbm22<tm1.1(KOMP)Vlcg>/Rbm22<+>
- Rep15: Rep15<em1(IMPC)Tcp>/Rep15<em1(IMPC)Tcp>
- Rgs10: Rgs10<tm1Ypl>/Rgs10<tm1Ypl> PMID:17626792
- Rimoc1: Rimoc1<tm1b(EUCOMM)Wtsi>/Rimoc1<tm1b(EUCOMM)Wtsi>
- Rsf1 (remodeling and spacing factor 1): Rsf1<tm1b(EUCOMM)Wtsi>/Rsf1<+>
- Sapcd1: Sapcd1<tm1.1(KOMP)Vlcg>/Sapcd1<+>
- Secisbp2l: Secisbp2l<em1(IMPC)J>/Secisbp2l<em1(IMPC)J>
- Selenow: Selenow<em#Hwl>/Selenow<em#Hwl> PMID:33859201
- Setd1a: Setd1a<tm1a(EUCOMM)Wtsi>/Setd1a<+>
- Setd3: Setd3<tm1.1(NCOM)Mfgc>/Setd3<tm1.1(NCOM)Mfgc>
- Sgsh: Sgsh<em3(IMPC)Tcp>/Sgsh<em3(IMPC)Tcp>
- Sh3bp2: Sh3bp2<tm1c(KOMP)Wtsi>/Sh3bp2<tm1c(KOMP)Wtsi> PMID:28287403
- Siglec15: Siglec15<tm1Yohi>/Siglec15<tm1Yohi> PMID:23238125
- Sirt2: Sirt2<tm1a(EUCOMM)Wtsi>/Sirt2<tm1a(EUCOMM)Wtsi>
- Slc37a2: Slc37a2<em1(IMPC)Mbp>/Slc37a2<em1(IMPC)Mbp>
- Slc39a5: Slc39a5<tm1b(KOMP)Wtsi>/Slc39a5<tm1b(KOMP)Wtsi>
- Slc5a2: Slc5a2<tm1Lex>/Slc5a2<tm1Lex> PMID:23149623
- Slc9d1: Tmco3<tm1b(KOMP)Wtsi>/Tmco3<tm1b(KOMP)Wtsi>
- Slx4: Slx4<tm1a(EUCOMM)Wtsi>/Slx4<+>
- Snap29: Snap29<tm1a(EUCOMM)Wtsi>/Snap29<+>
- Snap47: Snap47<tm1a(EUCOMM)Wtsi>/Snap47<tm1a(EUCOMM)Wtsi>
- Sost: Sost<tm1Paz>/Sost<tm1Paz> PMID:18269310; Sost<tm1Lhe>/Sost<tm1Lhe> PMID:19419300; Sost<tm1Dgen>/Sost<tm1Dgen> PMID:19594304; 1 more
- Sostdc1: Sostdc1<tm1Snd>/Sostdc1<tm1Snd> PMID:24789067; Sostdc1<tm2Snd>/Sostdc1<tm2Snd> PMID:24789067
- Spink14: Spink14<tm1e(KOMP)Wtsi>/Spink14<tm1e(KOMP)Wtsi>
- Spns2: Spns2<tm1a(KOMP)Wtsi>/Spns2<tm1a(KOMP)Wtsi>
- Spp1: Spp1<tm1Rit>/Spp1<tm1Rit> PMID:16939396; Spp1<tm1Blh>/Spp1<tm1Blh> PMID:12073157; Spp1<tm1Rit>/Spp1<tm1Rit> PMID:12073157
- Stard5: Stard5<tm1a(KOMP)Wtsi>/Stard5<tm1a(KOMP)Wtsi>
- Strn4: Strn4<tm1b(EUCOMM)Hmgu>/Strn4<+>
- Tango2: Tango2<em1(IMPC)Bay>/Tango2<em1(IMPC)Bay>
- Tcf7l2: Tcf7l2<tm1a(EUCOMM)Wtsi>/Tcf7l2<+>
- Tcirg1: Tcirg1<tm1Ypl>/Tcirg1<tm1Ypl> PMID:10581033; Tcirg1<M1Jeau>/Tcirg1<+> PMID:21305608
- Tex261: Tex261<tm1b(EUCOMM)Wtsi>/Tex261<tm1b(EUCOMM)Wtsi>
- Thbs2: Thbs2<tm1Bst>/Thbs2<tm1Bst> PMID:9442117
- Thra: Thra<tm1b(EUCOMM)Wtsi>/Thra<+>
- Tial1: Tial1<tm1b(EUCOMM)Wtsi>/Tial1<+>
- Timm50: Timm50<tm1b(EUCOMM)Wtsi>/Timm50<+>
- Tlr4 (toll-like receptor 4): Tlr4<Lps-d>/Tlr4<Lps-d> PMID:15208271
- Tm4sf19: Tm4sf19<em1Sjkm>/Tm4sf19<em1Sjkm> PMID:38016540; Tm4sf19<em2Sjkm>/Tm4sf19<em2Sjkm> PMID:38016540
- Tm4sf4: Tm4sf4<tm1.1(KOMP)Vlcg>/Tm4sf4<tm1.1(KOMP)Vlcg>
- Tmem42: Tmem42<tm1b(KOMP)Wtsi>/Tmem42<tm1b(KOMP)Wtsi>
- Tmem64: Tmem64<Gt(SYA242)Byg>/Tmem64<Gt(SYA242)Byg> PMID:23395171
- Tnf: Tnf<tm1Gkl>/Tnf<tm1Gkl> PMID:17266397
- Tnfrsf11a: Tnfrsf11a<del8>/Tnfrsf11a<del8> PMID:15355564; Tnfrsf11a<tm1Imx>/Tnfrsf11a<tm1Imx> PMID:10500098
- Tnfrsf1a: Tnfrsf1a<tm1Mak>/Tnfrsf1a<tm1Mak> PMID:17266397
- Tnfsf11: Tnfsf11<tm1Ywc>/Tnfsf11<tm1Ywc> PMID:22836362; Tnfsf11<tm1Pngr>/Tnfsf11<tm1Pngr> PMID:9950424; Tnfsf11<tm1(TNFSF11)Kost>/Tnfsf11<tm1(TNFSF11)Kost> PMID:19016581
- Traf6: Traf6<tm1Mak>/Traf6<tm1Mak> PMID:10215628
- Trh: Trh<em1(IMPC)Tcp>/Trh<em1(IMPC)Tcp>
- Tyrobp: Tyrobp<tm1Ttk>/Tyrobp<tm1Ttk> PMID:12569157; Tyrobp<tm1.1Viv>/Tyrobp<tm1.1Viv> PMID:15632019
- U2af2: U2af2<em1(IMPC)J>/U2af2<+>
- Ube2q2l: Ube2q2l<em1(IMPC)J>/Ube2q2l<em1(IMPC)J>
- Vdr: Vdr<tm2.1Ska>/Vdr<+> PMID:23389957; Vdr<tm1Mbd>/Vdr<+> PMID:23389957
- Wnt5b: Wnt5b<tm1.1(KOMP)Vlcg>/Wnt5b<tm1.1(KOMP)Vlcg>
- Xylb: Xylb<tm1a(EUCOMM)Hmgu>/Xylb<tm1a(EUCOMM)Hmgu>
- Zdhhc16: Zdhhc16<tm1b(EUCOMM)Hmgu>/Zdhhc16<+>
- Zfp148: Zfp148<tm1b(EUCOMM)Hmgu>/Zfp148<+>
- Zhx3: Zhx3<tm1.1(KOMP)Vlcg>/Zhx3<tm1.1(KOMP)Vlcg>

Further genes annotated to more specific terms (13):
- Nos2 (nitric oxide synthase 2, inducible)
- Rab33b (RAB33B, member RAS oncogene family)
- Ostf1 (osteoclast stimulating factor 1)
- Bmp3 (bone morphogenetic protein 3)
- m12184Asr
- Ackr1 (atypical chemokine receptor 1)
- Sqstm1 (sequestosome 1)
- M14104Asr
- m12137Asr
- Ager (advanced glycosylation end product-specific receptor)
- Mstn (myostatin)
- Smurf1 (SMAD specific E3 ubiquitin protein ligase 1)
- Apoe (apolipoprotein E)

Identifier: MP:0000062
Synonyms: elevated BMD; elevated bone mineral density; increased BMD; increased bone density
Parent terms: is a abnormal bone mineral density
Child terms with annotated genes: increased volumetric bone mineral density (7); increased areal bone mineral density (6); increased bone mineral density of femur (17); increased bone mineral density of vertebrae (9)
